PYGM (Homo sapiens): relations recorded in curated interaction databases

PYGM interacts with ABTB2 (BioGRID) [PMID 33961781]; AGRN (BioGRID) [PMID 29872149]; AGTPBP1 (IntAct/BioGRID) [PMID 23414517]; ANKRD55 (BioGRID) [PMID 33961781]; ARHGEF7 (BioGRID) [PMID 33961781]; ARID1B (IntAct/BioGRID) [PMID 23414517]; ARL16 (BioGRID) [PMID 33961781]; ATF1 (BIND) [PMID 15806162]; ATF2 (BIND) [PMID 15546613]; BCL3 (BIND) [PMID 15829968]; BRCA2 (BioGRID) [PMID 27433848]; CDC42BPB (IntAct/BioGRID) [PMID 23414517]; CHUK (BIND) [PMID 15494311, 15808510]; CLASP2 (IntAct/BioGRID) [PMID 23414517]; CREB1 (BIND) [PMID 15806162]; CREBBP (BIND) [PMID 15808510]; CTNNB1 (BIND) [PMID 15592430, 15829968]; DDHD1 (BioGRID) [PMID 33961781]; DEGS1 (IntAct/BioGRID) [PMID 17353931]; DNAJC3 (BioGRID) [PMID 33961781]; DNAJC30 (BioGRID) [PMID 33961781]; DNM2 (IntAct/BioGRID) [PMID 23414517]; DPF3 (BioGRID) [PMID 35945219]; DPPA3 (BioGRID) [PMID 33961781]; DSN1 (BioGRID) [PMID 33961781].
PYGM interacts with E2F1 (BIND) [PMID 11799067, 15574337]; E2F2 (BIND) [PMID 15574337]; E2F3 (BIND) [PMID 15574337]; E2F4 (BIND) [PMID 11799067, 15525513, 15782160]; ELK1 (BIND) [PMID 15806162]; EP300 (BIND) [PMID 15494311]; EPB41L5 (BioGRID) [PMID 33961781]; ERBB2 (BIND) [PMID 15380516]; ERCC3 (BIND) [PMID 15893730]; ESR1 (BIND) [PMID 15808510]; ESX1 (BIND) [PMID 15897875]; FAM110A (IntAct/BioGRID) [PMID 23414517]; FAM81B (BioGRID) [PMID 33961781]; FANCD2 (BioGRID) [PMID 31180492]; FDPS (BioGRID) [PMID 33961781]; FKBP6 (BioGRID) [PMID 33961781]; GBE1 (BioGRID) [PMID 26344197]; GPRASP2 (BioGRID) [PMID 33961781]; GTF2B (BIND) [PMID 15897875]; H1-4 (BioGRID) [PMID 33961781]; H3-4 (BIND) [PMID 15494311]; HAGH (BioGRID) [PMID 33961781]; HDAC3 (BIND) [PMID 15494311, 15829968]; HSPB8 (IntAct/BioGRID) [PMID 32707033]; IFI35 (BIND) [PMID 15380516].
PYGM interacts with IGBP1 (IntAct/BioGRID) [PMID 23414517]; IKBKB (BIND) [PMID 15494311]; INPP5K (IntAct) [PMID 17353931]; INTS4 (IntAct/BioGRID) [PMID 23414517]; JUN (BIND) [PMID 15546613, 15806162]; KAT5 (BIND) [PMID 15829968]; KBTBD4 (BioGRID) [PMID 33417871]; KLF2 (BIND) [PMID 15735666]; KRT17 (BioGRID) [PMID 29859926]; LATS1 (BioGRID) [PMID 33961781]; LMNA (IntAct/BioGRID) [PMID 23414517]; LZTR1 (BioGRID) [PMID 33961781]; MAGEF1 (BioGRID) [PMID 33961781]; MAP3K1 (BIND) [PMID 15829968]; MAP3K3 (IntAct) [PMID 14743216]; MAPT (IntAct) [PMID 35063084]; MBD1 (BIND) [PMID 14633992]; MBD2 (BIND) [PMID 14633992]; MBD3 (BIND) [PMID 14633992]; MCM2 (BioGRID) [PMID 25963833]; MCM5 (BioGRID) [PMID 33961781]; MECOM (BioGRID) [PMID 33961781]; MECP2 (BIND) [PMID 14633992]; MED1 (BIND) [PMID 15989967]; MRPS31 (BioGRID) [PMID 33961781].
PYGM interacts with MYC (BIND) [PMID 15856024]; MYCN (BIND) [PMID 15660126]; MYEOV (BioGRID) [PMID 33961781]; NCOA3 (BIND) [PMID 15808510]; NCOR1 (BIND) [PMID 15829968]; NCOR2 (BIND) [PMID 15494311]; NFKB1 (BIND) [PMID 15494311, 15829968]; NIPSNAP2 (IntAct/BioGRID) [PMID 23414517]; NTAQ1 (IntAct/BioGRID) [PMID 25416956, 31515488]; ORC2 (BIND) [PMID 15910003]; PACSIN3 (IntAct/BioGRID) [PMID 17353931]; PDE4DIP (IntAct/BioGRID) [PMID 23414517]; PIAS2 (BIND) [PMID 15580267]; PLEKHA4 (BioGRID) [PMID 31091453]; POLR2A (BIND) [PMID 15565158, 15808510, 15829968, 15899964]; POMP (IntAct/BioGRID) [PMID 23414517]; PPP1CA (BioGRID) [PMID 23088536]; PPP1R3B (IntAct/BioGRID) [PMID 23414517]; PPP2CA (BioGRID) [PMID 11983168]; PRKAB2 (IntAct/BioGRID) [PMID 24722188, 25416956, 32296183]; PRKN (BioGRID) [PMID 35256949]; PYGB (IntAct/BioGRID) [PMID 32296183, 33961781]; PYGL (IntAct/BioGRID) [PMID 32296183]; RB1 (BIND) [PMID 15716956]; RBL2 (BIND) [PMID 15525513].
PYGM interacts with RDH11 (BioGRID) [PMID 33961781]; RELA (BIND) [PMID 15494311, 15652748, 15660126]; RSPH6A (BioGRID) [PMID 33961781]; RUVBL1 (BIND) [PMID 15829968]; RUVBL2 (BIND) [PMID 15829968]; RYBP (BioGRID) [PMID 33961781]; S100A1 (BioGRID/HPRD) [PMID 12804600]; SERPINB13 (BIND) [PMID 15829968]; SGCG (IntAct/BioGRID) [PMID 23414517]; SP1 (BIND) [PMID 11988536]; SPAST (BioGRID) [PMID 33961781]; SPIN1 (BioGRID) [PMID 33961781]; SRF (BIND) [PMID 15806162]; SRP72 (IntAct/BioGRID) [PMID 23414517]; STBD1 (BioGRID) [PMID 33961781]; TAB2 (BIND) [PMID 15829968]; TAF1 (BIND) [PMID 15899964, 15988478]; TAF1B (BioGRID) [PMID 33961781]; TAF6L (BioGRID) [PMID 33961781]; TLE3 (IntAct/BioGRID) [PMID 28514442, 33961781]; TM4SF18 (BioGRID) [PMID 33961781]; TOP1 (BioGRID) [PMID 12549820]; TRAPPC2 (IntAct/BioGRID) [PMID 23414517]; TRAPPC2B (BioGRID) [PMID 23414517]; TRIM31 (BioGRID) [PMID 33961781].
PYGM interacts with TRIM54 (IntAct/BioGRID) [PMID 23414517]; TRIM55 (IntAct/BioGRID) [PMID 23414517]; TRIM63 (BioGRID/HPRD) [PMID 18468620]; TRIM67 (BioGRID) [PMID 36215168]; TSPAN33 (BioGRID) [PMID 33961781]; TSPO (BioGRID) [PMID 33961781]; TTN (IntAct/BioGRID) [PMID 23414517]; UBE2D1 (BIND) [PMID 15494311]; WWP1 (IntAct/BioGRID) [PMID 23414517]; XRCC5 (BIND) [PMID 15910003]; YWHAE (BIND) [PMID 15494311]; ZBTB17 (BIND) [PMID 15856024]; ZBTB33 (BIND) [PMID 15543138].